Organism: Mus musculus
Source: DoRothEA
Confidence scale: A (highest, curated) to E (lowest, predicted from motifs or co-expression)

Confidence C, positive mode of regulation (74):
Rabgap1l Hspg2 Ext1 Pdgfc Stk10 Anxa2 Trim2 Niban2 Gmds Rin3 Ptprj Tgm2 Phldb2 Bcr Foxo3 Mpzl1 Tacc2 Sptb Plcl1 Map4k4 Rbpms Rnd3 Il1r1 Prkch Pdlim1
Myh9 Vmp1 Zmynd8 Dennd1a Sik3 Rai14 Etv6 Mid1 Dgkb Adgrl2 Maml2 Fndc3b Litaf Cmip Iqsec1 Tle4 Adamtsl1 Pde4b Alk Glis3 Ablim2 Tgfbi Tcf4 Krt18 Kazn
Ccn2 Galnt2 Dlgap1 Fgfr2 Picalm Cemip2 Sorbs2 Qtman Bcar3 Hdac9 Kdm4c Dab2ip Tiam2 Ripor3 Itpr1 Hivep3 Tjp2 Nek6 Macf1 Dennd2b Galnt2l Plxna2 Spidr Phlpp1

Transcription factor: Tead4 (TEA domain family member 4)
